Organism: Macaca mulatta
Source: Gene Ontology annotations
Aspect: biological process
Evidence codes: IEA electronic annotation

Genes annotated directly: involved in, IEA (6):
PHF14 CDH17 IL21 IRF8 POU2AF1 SPI1

GO term: germinal center B cell differentiation
The process in which a B cell in the spleen acquires the specialized features of a germinal center B cell. Germinal center B cells are rapidly cycling B cells which have downregulated IgD expression and exhibit high levels of binding by peanut agglutinin (PNA).
Identifier: GO:0002314
Synonyms: germinal center B lymphocyte differentiation; germinal center B-cell differentiation; germinal center B-lymphocyte differentiation
Parent terms: is a mature B cell differentiation involved in immune response
